Gene group: M76 metalloendopeptidases (M76P)
Species: Drosophila melanogaster
Database: FlyBase gene groups
Identifier: FBgg0001420
Parent terms: subgroup of Metallopeptidases (MPEPT)

Members (1):
- CG5131 (uncharacterized protein)
